# developmental and epileptic encephalopathy 109

Organism: Rattus norvegicus
Source: Rat Genome Database disease ontology annotations
Evidence codes: ISO sequence orthology

A developmental and epileptic encephalopathy characterized by onset of various types of seizures in the first months or years of life that has material basis in heterozygous mutation in the FZR1 gene on chromosome 19p13.

Genes annotated directly (1):
- Fzr1 (fizzy and cell division cycle 20 related 1): ISO from OMIM; ISO from ClinVar PMID:25741868

Identifier: DOID:0070378
Synonyms: DEE109; FZR1-RELATED CONDITION
Parent terms: is a autosomal dominant disease; is a developmental and epileptic encephalopathy
